# PMC11002909__F2

Organism: Homo sapiens
Source: Harmonizome dataset PFOCR Pathway Figure Associations 2024
Set type: pathway
Association: protein-pathway associations extracted from figures in published literature
Measurement: association by literature curation

Antiviral role of ubiquitination in enterovirus infection (Pathway Figure Optical Character Recognition, )

Genes (8):
ARRDC4, IRF3, MAVS, TRIM21, TRIM25, TRIM38, TRIM65, TRIM7

Study: PMC11002909
Link: https://pfocr.wikipathways.org/figures/PMC11002909__F2.html
